Organism: Xenopus tropicalis
Source: Alliance of Genome Resources disease annotations
Evidence codes: IEA electronic annotation

Associated genes (5):
- poglut1 (protein O-glucosyltransferase 1): implicated via orthology, IEA based on POGLUT1 (Hsa), rumi (Dme)
- pomt2 (protein-O-mannosyltransferase 2): implicated via orthology, IEA based on POMT2 (Hsa)
- snupn (snurportin 1): implicated via orthology, IEA based on Snup (Dme)
- trim2 (tripartite motif containing 2): implicated via orthology, IEA based on tn (Dme)
- trim3 (tripartite motif containing 3): implicated via orthology, IEA based on tn (Dme)

Further genes annotated to more specific terms (29):
- ano5 (anoctamin 5)
- capn3 (calpain 3)
- crppa (CDP-L-ribitol pyrophosphorylase A)
- dag1 (dystroglycan 1)
- des (desmin, gene 1)
- dysfl (dysferlin like)
- fkrp (fukutin related protein)
- fktn (fukutin)
- gmppb (GDP-mannose pyrophosphorylase B)
- hmgcr (3-hydroxy-3-methylglutaryl-CoA reductase)
- jag2 (jagged 2)
- lama2 (laminin subunit alpha 2)
- ldb3 (LIM domain binding 3)
- plec (plectin)
- pomgnt1 (protein O-linked mannose N-acetylglucosaminyltransferase 1 (beta 1,2-))
- pomgnt2 (protein O-linked mannose N-acetylglucosaminyltransferase 2 (beta 1,4-))
- pomk (protein-O-mannose kinase)
- pomt1 (protein-O-mannosyltransferase 1)
- popdc1 (popeye domain cAMP effector 1)
- popdc3 (popeye domain containing 3)
- sgca (sarcoglycan alpha)
- sgcb (sarcoglycan beta)
- sgcd (sarcoglycan delta)
- sgcg (sarcoglycan gamma)
- tcap (titin-cap)
- tor1aip2 (torsin A interacting protein 2)
- trappc11 (trafficking protein particle complex subunit 11)
- ttn (titin)
- vdr (vitamin D receptor)

Disease: autosomal recessive limb-girdle muscular dystrophy
A limb-girdle muscular dystrophy has material basis in autosomal recessive inheritance.
Identifier: DOID:0110274
Synonyms: recessive limb-girdle muscular dystrophy
Parent terms: is a autosomal recessive disease; is a limb-girdle muscular dystrophy
Child terms with annotated genes: autosomal recessive limb-girdle muscular dystrophy type 28 (1); autosomal recessive limb-girdle muscular dystrophy type 26 (1); autosomal recessive limb-girdle muscular dystrophy type 23 (1); autosomal recessive limb-girdle muscular dystrophy type 27 (1); autosomal recessive limb-girdle muscular dystrophy type 29 (1); myofibrillar myopathy 1 (2); autosomal recessive limb-girdle muscular dystrophy type 2Z (1); autosomal recessive limb-girdle muscular dystrophy type 2A (1); autosomal recessive limb-girdle muscular dystrophy type 2B (2); autosomal recessive limb-girdle muscular dystrophy type 2C (1); autosomal recessive limb-girdle muscular dystrophy type 2D (2); autosomal recessive limb-girdle muscular dystrophy type 2E (1); autosomal recessive limb-girdle muscular dystrophy type 2F (1); autosomal recessive limb-girdle muscular dystrophy type 2G (1); autosomal recessive limb-girdle muscular dystrophy type 2H (2); autosomal recessive limb-girdle muscular dystrophy type 2J (1); autosomal recessive limb-girdle muscular dystrophy type 2L (2); autosomal recessive limb-girdle muscular dystrophy type 2Q (1); autosomal recessive limb-girdle muscular dystrophy type 2S (1); autosomal recessive limb-girdle muscular dystrophy type 2Y (1); autosomal recessive limb-girdle muscular dystrophy type 2X (1); autosomal recessive limb-girdle muscular dystrophy type 2O (1); autosomal recessive limb-girdle muscular dystrophy type 2P (1); autosomal recessive limb-girdle muscular dystrophy type 2T (1); autosomal recessive limb-girdle muscular dystrophy type 2U (1); autosomal recessive limb-girdle muscular dystrophy type 2M (1); autosomal recessive limb-girdle muscular dystrophy type 2K (1); autosomal recessive limb-girdle muscular dystrophy type 2N (1); autosomal recessive limb-girdle muscular dystrophy type 2I (1); muscular dystrophy-dystroglycanopathy type B14 (1); muscular dystrophy-dystroglycanopathy type C12 (1); muscular dystrophy-dystroglycanopathy type C8 (1)
